Organism: Homo sapiens
Source: ChEA3 tissue library, lung
Content: genes co-expressed with the factor in samples of this tissue

Co-expressed genes (300):
ZNF674, SLC60A2, ZNF85, ZNF28, ZNF669, C19orf25, CEP97, ZNF544, ZNF568, PRR19, ZNF234, ZNF675, WNT9B, RP11-58E21.1, MPHOSPH9, GTPBP10, NANOG, ZNF599, PCDH11X, ZNF844, FRG1HP, ZNF396, ART3, CCDC38, ZNF724,
ATCAY, ZNF772, NPAT, CTC-281F24.3, ZNF250, ZNF773, ZNF665, TBC1D31, ZNF557, ZNF681, SLC51A, ZNF850, APBA3, ZFP82, SRARP, CTD-2245F17.3, ZNF8, KIR3DX1, ZNF766, DOCK8-AS1, ZNF283, ZNF555, GEMIN6, MLANA, ZBTB8B,
TIAM2, RP11-177B4.1, YWHAQP5, HELB, PAPOLG, CEP57L1, CREG2, CHEK2, ZNF667, HAMP, KLHL26, ZSCAN22, TBCK, ZNF549, AQP6, METTL8, ZNF611, IRGQ, MLIP, PTCD2, ZFP14, PDE6A, ADGRD2, ZNF765, C9orf85,
ZCCHC8, CHST12, PLEKHD1, SLC13A5, SVOP, ZNF835, ZNF639, NLRP8, ZNF417, LRIG2, ZNF506, FABP2, RDH13, CTD-2521M24.4, DHODH, ZNF430, CEP135, MRPS17P1, NIBAN3, ZNF699, ZNF43, PUS7L, ATP6V0A2, ZBTB25, ZNF169,
TCAF2, KCNJ14, ARHGAP28, MCPH1, POU5F1B, MED17, ZNF785, SLC25A45, PRSS40A, TPTE2P2, CYP1A2, RP11-231P20.2, POMK, ZNF793, LIN54, RASA4CP, ZNF124, SPATA33, RPS2P48, ZNF564, TBC1D27P, ZNF562, ZNF527, NMNAT1, DISP2,
FER1L5, ZNF101, GABPB1, ZNF200, FEM1A, ZNF225, ZNF264, DMC1, ELMOD3, LYRM7, SBF2, FRMD1, AGXT, CTD-2206N4.4, ZNF708, SYT5, ZBTB3, SLC1A2, MYO15A, ZNF606, TNFRSF9, GIN1, ALG9, CEP78, PDE12,
ZNF385C, ABRAXAS1, ZNF426, METTL6, ZNF347, ZNF480, CEP43, CCDC62, TMPRSS11BNL, ZNF788P, PIWIL3, SMYD4, ZNF257, A1BG, RAD51D, ZNF221, ZNF500, OPRD1, ZNF713, EFCAB11, TCAF2P1, ZNF460, CCDC150, ZNF525, PHLPP2,
ZNF431, RPL21P122, POFUT3, IGHVII-30-43, RASGRP3, ZNF345, ZNF99, ACBD7, ZNF829, AL353898.1, MTO1, AC156455.2, ZNF726, LMBR1, REST, PKD1L2, NUBPL, CFAP97D1, PCDH11Y, TYRO3, CRACR2A, BOLL, C12orf60, ZNF154, IQCC,
RP11-486A14.1, TAF8, ZKSCAN3, THAP6, DBT, CFAP92, RP11-566K19.12, AC007040.11, ZNF714, TMEM116, AGO3, SLC26A8, WDR7, HEATR4, XKR5, RNFT2, CPSF2, RP11-586D19.1, ZNF529, FRMPD1, PSMD9, NLRP12, FAM106A, ZKSCAN5, RP11-307A17.2,
PSPN, CLLU1, C2orf81, SFXN5, TRUB2, POLR1HASP, NOL9, METTL2B, SLC9A4, KIF6, LURAP1, AC004824.1, AC004824.2, ZNF292, CCDC30, PKNOX1, NNT, ZNF571, ZBTB24, ATP6AP1L, USP37, LINC03042, TBC1D32, ZNF556, YAF2,
FNTA, BCAS4, CLEC3A, AAK1, MTRFR, AL354822.1, KCNB1, SNX29P2, PINLYP, SMIM8, FRRS1L, C2orf92, ZNF451, FBXO24, DNAJC28, LRRC57, CRYBB2P1, CDH12, TMEM191C, ZC3H6, B3GALT1, SLC67A2, RNF115, ZNF845, SCAND2P,
PPM1D, ZNF19, MSS51, UNC13C, FAM161A, ZNF670-ZNF695, SPRYD4, EML6, STKLD1, PCDHA9, RP11-12M9.3, ASCC3, MCF2L2, ZNF329, CYB5R5, ARID3B, MAPKAPK5, CHRM5, TPRXL, RAD9B, ZNF230, RP11-551L14.4, DDX50P1, HRG, TMEM266

Transcription factor: ZNF543 (zinc finger protein 543)
